# protein-ribulosamine 3-kinase activity

Organism: Rattus norvegicus
Source: Gene Ontology annotations
Aspect: molecular function
Evidence codes: IEA electronic annotation; ISO sequence orthology

Catalysis of the reaction: ATP + a [protein]-N6-D-ribulosyl-L-lysine = ADP + a [protein]-N6-(3-O-phospho-D-ribulosyl)-L-lysine.

Genes annotated directly (2):
- Fn3k (fructosamine 3 kinase): enables, IEA; ISO
- Fn3krp (fructosamine-3-kinase-related protein): enables, IEA; ISO

Identifier: GO:0102193
Parent terms: is a phosphotransferase activity, alcohol group as acceptor; is a catalytic activity, acting on a protein
